Relations of Homo sapiens TTI2 in curated interaction databases, through Pathway Commons

TTI2 interacts with APLNR (IntAct/BioGRID) [PMID 28514442, 33961781]; ATF1 (BioGRID) [PMID 25192599]; ATM (IntAct) [PMID 20810650]; BCAR1 (BioGRID) [PMID 33001583]; BSG (IntAct/BioGRID) [PMID 26186194, 28514442, 33961781]; CD40 (BioGRID) [PMID 33961781]; CD80 (BioGRID) [PMID 33961781]; EFNA4 (BioGRID) [PMID 33961781]; EGFR (BioGRID) [PMID 23956138]; ELAVL1 (BioGRID) [PMID 19322201]; FPR1 (BioGRID) [PMID 33961781]; FUS (BioGRID) [PMID 25192599]; GPR17 (BioGRID) [PMID 33961781]; GPR182 (BioGRID) [PMID 33961781]; GPR45 (BioGRID) [PMID 33961781]; GPR84 (BioGRID) [PMID 33961781]; GPRC5D (BioGRID) [PMID 33961781]; GYPA (BioGRID) [PMID 33961781]; HNF4A (BIND) [PMID 14988562]; HSP90AA1 (BioGRID) [PMID 20801936]; HSP90AB1 (IntAct) [PMID 20801936]; HSPA1A (IntAct) [PMID 20801936]; HSPA1B (IntAct) [PMID 20801936]; HSPA4 (BioGRID) [PMID 20801936]; KLRC1 (BioGRID) [PMID 33961781].
TTI2 interacts with LDLRAD1 (BioGRID) [PMID 33961781]; LMBR1L (BioGRID) [PMID 31073040]; LRRC25 (BioGRID) [PMID 33961781]; LRRTM2 (BioGRID) [PMID 33961781]; LYPD3 (BioGRID) [PMID 26186194, 33961781]; NPTN (BioGRID) [PMID 33961781]; OCIAD1 (BioGRID) [PMID 33961781]; ONECUT1 (BIND) [PMID 14988562]; OPRM1 (IntAct/BioGRID) [PMID 28514442, 33961781]; OSBPL3 (IntAct/BioGRID) [PMID 26186194, 28514442, 33961781]; PIH1D1 (IntAct/BioGRID) [PMID 20801936]; PLEKHA4 (BioGRID) [PMID 31091453]; PRKDC (IntAct/BioGRID) [PMID 20801936]; PRKN (BioGRID) [PMID 35256949]; RNF123 (BioGRID) [PMID 29676528]; RPAP3 (IntAct/BioGRID) [PMID 20801936]; RUVBL1 (IntAct/BioGRID) [PMID 20801936]; RUVBL2 (IntAct/BioGRID) [PMID 17643375, 20801936, 28561026]; SLC18A2 (BioGRID) [PMID 33961781]; SLC2A1 (BioGRID) [PMID 33961781]; SLC39A9 (IntAct/BioGRID) [PMID 28514442, 33961781]; TACSTD2 (BioGRID) [PMID 33961781]; TELO2 (IntAct/BioGRID) [PMID 20801936, 20810650]; TNFRSF10C (BioGRID) [PMID 33961781]; TNFSF12 (BioGRID) [PMID 33961781].
TTI2 interacts with TRIM25 (BioGRID) [PMID 29117863]; TRIM67 (BioGRID) [PMID 36215168]; TRRAP (IntAct/BioGRID) [PMID 26496610]; TTI1 (IntAct/BioGRID) [PMID 20801936, 20810650, 33961781, 34838521]; TYROBP (BioGRID) [PMID 33961781]; UNC93B1 (IntAct/BioGRID) [PMID 30833792].
TTI2 is in a complex with TELO2 (IntAct) [PMID 14681455, 20810650]; TTI1 (IntAct) [PMID 14681455, 20810650].